peroxisome biogenesis disorder 3A
Xenopus tropicalis, Alliance of Genome Resources disease annotations

A Zellweger syndrome that has material basis in homozygous or compound heterozygous mutation in the PEX12 gene on chromosome 17.

Identifier: DOID:0080478
Synonyms: PBD3A; peroxisome biogenesis disorder 3A (Zellweger)
Parent terms: is a peroxisomal biogenesis disorder; is a Zellweger syndrome
Evidence codes: IEA electronic annotation

Associated genes (1):
- pex12 (peroxisomal biogenesis factor 12): implicated via orthology, IEA based on PEX12 (Hsa)
